Organism: Mus musculus
Source: CellMarker 2.0
Tissue: Lung
Condition: normal

Marker genes (12):
- Tnfrsf4 (tumor necrosis factor receptor superfamily, member 4): experiment (PMID 30682454)
- Gata3 (GATA binding protein 3): experiment (PMID 30682454)
- Il1rl1 (interleukin 1 receptor-like 1): experiment (PMID 30682454, 32038635)
- Ly6a (lymphocyte antigen 6 family member A): reported as Sca-1; experiment (PMID 30682454, 32038635)
- Klrg1 (killer cell lectin-like receptor subfamily G, member 1): experiment (PMID 30682454, 32038635)
- Ptgdr2 (prostaglandin D2 receptor 2): experiment (PMID 30682454)
- Cd69 (CD69 antigen): experiment (PMID 31816636)
- Tnfsf4 (tumor necrosis factor (ligand) superfamily, member 4): experiment (PMID 30682454)
- Kit (Kit proto-oncogene receptor tyrosine kinase): reported as CD117; experiment (PMID 30682454)
- Il7r (interleukin 7 receptor): reported as CD127; experiment (PMID 30682454, 32038635)
- Thy1 (thymus cell antigen 1, theta): experiment (PMID 32038635)
- Il2ra (interleukin 2 receptor, alpha chain): reported as CD25; experiment (PMID 32038635)

Cell type: Group 2 innate lymphoid cell, Lung
Cell Ontology: CL:0001069
Papers: Induction of human regulatory innate lymphoid cells from group 2 innate lymphoid cells by retinoic acid. The Journal of allergy and clinical immunology 2019 (PMID 30682454) | Single-cell analysis of ROR伪 tracer mouse lung reveals ILC progenitors and effector ILC2 subsets. The Journal of experimental medicine 2019 (PMID 31816636) | Pulmonary Group 2 Innate Lymphoid Cell Phenotype Is Context Specific: Determining the Effect of Strain, Location, and Stimuli. Frontiers in immunology 2020 (PMID 32038635)
